AHRR (aryl hydrocarbon receptor repressor)
Homo sapiens, ChEA3 tissue library, brain

Content: genes co-expressed with the factor in samples of this tissue

Co-expressed genes (300):
AHR, CAVIN1, ITGB1, THBS1, CTD-2228K2.1, SRIP3, GREM1, PLOD1, MYOF, FLNA, LTBP1, PLOD2, GNG12, CCDC80, TRAM2, LAMC1, MYH9, CXCL12, VCL, P3H2, RTL3, CPA4, SLC16A3, MYOCD, CA12,
C5orf46, MTCO1P56, CRIM1, MTND4LP19, MTATP6P25, ZNF469, AC016561.1, MSC, JPH2, IQGAP1, MYL9, FN1, FSTL1, TLN1, LGALS1, TMEM190, WDR1, CD109, ZNF736P11Y, LAMB1, TPM2, CALU, CLIC4, TERT, LAMA4,
ADAM9, LOXL2, MSN, VASN, ADAMTS12, FNDC3B, ACTN1, CD44, PLOD3, HEG1, RP11-960H2.2, FBN1, GAPDHP76, FRMD6, DUSP6, UGCG, FKBP9, PAPSS2, SRMS, STC2, NQO1, ARSJ, MYO1C, ADAM12, KRTAP1-5,
PIEZO1, PTGER2, QSOX1, OSMR, YBX1P8, MAGT1, CNN2, ETS1, KIRREL1, COL4A2, GJD3, ATL3, P4HB, EHD2, COL4A1, TRAM1, RP11-267C16.2, CAPN2, CDC42EP3, SMIM10, MLPH, RP11-164C12.1, CPA3, NIBAN2, SHC1,
TOP1P1, TPM4, COL5A2, SLFN11, DSC3, CALR, EFEMP2, CAP1, DEPDC1, ITGA3, TAS2R20, CD164, GLIPR1, ATP8B1, IL24, ADM, ANXA1, PHLDA2, CD151, KISS1, FIBCD1, ITPRIP, PLP2, RP11-182I10.1, MTND1P9,
SLC38A2, ITPRIPL2, SH3BP4, NRP1, TAGLN2, ASPH, AL022345.10, RGPD1, KDELR3, AC013461.1, LASP1, CSF1, ELK3, ITGB5, GALNT10, CRH, RP11-1021O19.2, RP11-443P15.2, CAV1, NKX2-6, S100A3, ANXA2, EHD4, ARHGAP29, GLIS3,
LAMB2, UBE2V1P5, SLC4A2, CSPG4, FOXL1, SEC24D, ABCE1, CCDC9B, KIFC3, CAV2, HEXB, ACTN4, DDR2, DCBLD2, FAM114A1, SEC61A1, INHBA, PDGFRB, IGSF23, NECTIN3, CFI, PDIA3, AMIGO2, TNFRSF12A, PARVA,
PLAU, LMAN1, PXDN, SYDE1, BCAR3, ATP13A3, LIF, COL12A1, TRPA1, RRBP1, ECM1, STK32B, NID2, GUSBP8, RHOC, FOXF1, MATN2, S100A11, TBC1D2, RP11-167N4.5, LAMP1, ITGA11, IGF2R, MYLK, EPS8,
SPARC, MYO1E, ITGB3, TGFB1, RP11-248C1.4, ERGIC1, ACTR3, ABCC1, TRIM56, CATSPER1, OR7E7P, THBS2, STT3A, STEAP3, TGFBI, WNT5A, NNMT, CEMIP, WWTR1, HSP90B1, IGFBP7, COL5A1, S100A6, PPIB, TIMP2,
ITGA5, LOX, HDLBP, SCARF2, SLC12A4, LOXL1, CDSN, KRT34, EIF4G1, MVP, TMEM263, SH2B3, P4HA1, SLC35D4, LOXL3, ICAM1, SERPINH1, TBX18, PLAUR, NEK6, FLNC, ADAMTS5, SQSTM1, MYL12A, TGFB1I1,
TM9SF3, IER3, GNAI3, LRP10, POGLUT3, PERM1, RP11-212D19.5, CD59, IRAK1, COPZ2, ADORA2B, MRC2, OR2A4, RP11-40B20.1, TMBIM6, F2RL2, FBN2, TXNRD1, FOXM1, LAPTM4A, GBE1, TNFRSF10D, COL6A2, LIMA1, FAM120A,
ADAM19, PVR, AC007386.3, TNIP1, PGM3, ANPEP, SFTA3, TNFRSF1A, CARD10, CHPF2, EPCIP, TMEM123, FKBP10, RP11-253M7.3, TXNDC5, MEDAG, NOTCH2, SLC2A12, GFPT2, FLNB, ITGA1, SECTM1, ECE1, AC006466.5, GANAB
